Organism: Homo sapiens
Source: Harmonizome dataset GO Molecular Function Annotations 2015
Set type: molecular function

Genes (44):
APEX1, APEX2, APLF, CNOT1, CNOT2, CNOT6, CNOT6L, CNOT7, CNOT8, DIS3, DIS3L, DIS3L2, ERI1, ERI2, ERI3, EXD1, EXD2, EXD3, EXO5, EXOSC10, EXOSC2, EXOSC3, EXOSC4, EXOSC5, EXOSC7,
EXOSC9, ISG20, MEIOB, MRE11, NOCT, PAN2, PAN3, PARN, PDE12, PNPT1, POLD1, RAD1, RAD50, RAD9A, REXO2, TREX1, TREX2, USB1, WRN

Gene set: 3'-5' exonuclease activity
Catalysis of the hydrolysis of ester linkages within nucleic acids by removing nucleotide residues from the 3' end. (Gene Ontology, GO_0008408)
Link: http://amigo.geneontology.org/amigo/term/GO:0008408
